GO term: cholate-CoA ligase activity
Species: Gallus gallus
Database: Gene Ontology annotations
Description: Catalysis of the reactions: (1) ATP + cholate + CoA = AMP + diphosphate + choloyl-CoA and (2) ATP + (25R)-3alpha,7alpha,12alpha-trihydroxy-5beta-cholestan-26-oate + CoA = AMP + diphosphate + (25R)-3alpha,7alpha,12alpha-trihydroxy-5beta-cholestanoyl-CoA. This reaction is the first step in the conjugation of bile acids with amino acids, converting bile acids into their acyl-CoA thioesters. Chenodeoxycholate, deoxycholate, lithocholate and trihydroxycoprostanoate can also act as substrates.
Identifier: GO:0047747
Synonyms: 3-alpha,7-alpha,12-alpha-trihydroxy-5-beta-cholestanate-CoA ligase activity
Parent terms: is a CoA-ligase activity
Aspect: molecular function
Evidence codes: IEA electronic annotation

Genes annotated directly (1):
- SLC27A2 (solute carrier family 27 member 2): enables, IEA
